Organism: Gallus gallus
Source: Gene Ontology annotations
Aspect: biological process
Evidence codes: IBA biological aspect of ancestor; IEA electronic annotation; IMP mutant phenotype; ISS sequence or structural similarity

Genes annotated directly (3):
- MYO6 (myosin VI): involved in, IMP PMID:11447109; IBA; IEA; ISS
- RAB5B (RAB5B, member RAS oncogene family): involved in, ISS; IBA
- RAB5C (RAB5C, member RAS oncogene family): involved in, ISS; IBA; IEA

Genes annotated directly: involved in, IBA (36):
AP3B2 AP4B1 ATP9A ATP9B CDC42 DENND1A DENND1B EHD3 EHD4 EPS15 EPS15L1 LOC107049991 LOC121108491 MIB1 MYO19 MYO1A MYO1B MYO1C MYO1F MYO1G MYO1H MYO5A MYO5B MYO5C NCKIPSD
PPT1 RAB20 REPS1 REPS2 RHOJ RHOQ RHOU RHOV SH3GL1 SH3GLB1 SH3GLB2

Genes annotated directly: involved in, IEA; IBA (5):
- SNX33 (sorting nexin 33)
- SH3GL3 (SH3 domain containing GRB2 like 3, endophilin A3)
- HIP1R (huntingtin interacting protein 1 related)
- HIP1 (huntingtin interacting protein 1)
- BIN3 (bridging integrator 3)

Genes annotated directly: involved in, IEA (21):
STON1, STON2, RABEP1, LRP8, PICALML, NECAP2, NECAP1, LRRK2, STAB2, FNBP1, INPPL1A, PIK3C2A, RAB22A, PICALM, SNX9, ATP6V1H, MICALL1, DNM1, STEAP2, BIN1, TBC1D2B

Genes annotated directly: involved in, IBA; IEA (6):
MYO1E EEA1 SCARA5 SNX18 SORT1 C9orf72

Further genes annotated to more specific terms (166):
A0A8V0XYT9, A0A8V0YDX3, A0A8V0YRI6, A0A8V0ZHG0, A0A8V0ZNI0, ABL1, ACKR3, AMN, AMPH, ANXA1, ANXA11, AP1B1, AP2A2, AP2B1, AP2M1, AP2S1, AP3M1, AP3M2, ARHGAP12, ARHGAP25, ARHGEF37, ARR3, AXL, BECN1, BIN2,
BLTP1, CALM1, CANX, CAPN2, CARMIL1, CAV1, CAV2, CBL, CD36, CD81, CD9, CLTA, CLTB, CLTC, CLTCL1, COLEC12, CTBP1, CTTN, DAB2, DNAJC6, DNM3, DOCK2, ELMO1, EPN2, FCHSD2,
FNBP1L, GAK, GAS6, GAS7, GPR107, GRB2, GRK2, GSN, GULP1, HAVCR, HGS, HMMR, HSPA8, INFG, INPP5F, ITCH, ITGAV, ITGB1, ITGB2, ITGB3, ITSN1, ITSN2, JMJD6, LDLRAD3, LDLRAP1,
LEP, LEPR, LMBR1L, LMBRD1, LOC101748987, LOC107051449, LOC428421, LOC771876, LRP1, LRP2, LRSAM1, LTAP1, LY75, LYVE1, MAPKAPK2, MAPKAPK3, MEGF10, MERTK, MESDC2, MFGE8, MRC2, MRC3, MRC4, MRC5, MST1R,
MX1, MYD88, MYH9, NCF2, NCF4, NEDD4, NEDD4L, NEURL1B, NOS2, NR1H3, OPHN1, PACSIN1, PACSIN2, PECAM1, PIKFYVE, PLA2R1, PLD4, PLXNB2, RAB11FIP2, RAB14, RAB31, RAB34, RAB38, RAB39A, RAB42,
RAB7A, RAB7B, RAC1, RALA, RALBP1, RAMP3, RARA, RBM44, SAG, SCARB1, SCARB2, SCRIB, SDC1, SGIP1, SH3BP1, SH3GL2, SNAP91, SNCB, SNCG, SNX1, SNX5, SORL1, SRPX, STX1A, SYNJ1,
SYNJ2, TAFA4, TFRC, TGM2, THBS1, TIMD4, TLR4, TM9SF4, TMEM175, TPCN2, TREM2, VAMP7, XKR4, XKR6, XKR7, XKR8

GO term: endocytosis
A cellular process in which cells take up external materials or membrane constituents by the invagination of a part of the plasma membrane to form a new membrane-bounded vesicle.
Identifier: GO:0006897
Synonyms: endocytic import into cell; vesicle endocytosis
Parent terms: is a import into cell
Child terms with annotated genes: receptor-mediated endocytosis (87); pinocytosis (6); phagocytosis (67); ubiquitin-dependent endocytosis (4); caveolin-mediated endocytosis (2); presynaptic endocytosis (31); postsynaptic endocytosis (4)
